Organism: Caenorhabditis elegans
Source: Gene Ontology annotations
Aspect: molecular function
Evidence codes: IDA direct assay; IEA electronic annotation

Genes annotated directly (1):
- let-767 (Very-long-chain 3-oxooacyl-coA reductase let-767): enables, IDA PMID:17951538; IEA

GO term: 17-beta-hydroxysteroid dehydrogenase (NADP+) activity
Catalysis of the reaction: a 17-beta-hydroxysteroid + NADP+ = a 17-oxosteroid + NADPH + H+.
Identifier: GO:0072582
Parent terms: is a steroid dehydrogenase activity, acting on the CH-OH group of donors, NAD or NADP as acceptor
